ZNF565 (zinc finger protein 565)
Homo sapiens, ChEA3, GTEx co-expression library

Content: the 300 genes whose expression follows the factor's most closely across GTEx samples

Co-expressed genes (300):
ZNF570, ERCC4, ESF1, DNAJC21, THAP9, TRMT5, SENP8, NUFIP1, ZNF569, CUL2, LINC00662, MRPL36, MKRN2, CDKL3, ANAPC10, C10orf88, ZRANB3, ZNF420, ZSCAN21, ZNF891, MTNAP1, ZNF583, RPF2, CWC27, ZKSCAN2,
ZNF790, DNAJC24, GEMIN2, KLHL27, THAP1, POLR3D, SDAD1P1, ZCWPW2, THUMPD3, ZNF555, KLHL11, ZBED8L, DPY19L2P3, ZNF239, ZNF197, VPS37A, PDCD2L, ZKSCAN5, FXR1, ZNF485, ZNF573, PEX12, PCGF6, DNAAF10, CNOT4,
GPN3, POLR2D, TSR1, GEMIN6, ZNF35, NAA30, CWC15, COPS2, USP25, ZNF778, COA7, COA8, GLRX2, POLK, PHF20, ZNF879, MCPH1, CGRRF1, ZNF614, DNAJC2, MED7, CDC5L, ADO, UBE3A, HCFC2,
FERRY3, JRKL, UTP4, CEBPZ, KPNA3, TTLL11, EEF2KMT, RIOK2, PAIP1, KATNA1, GTPBP8, RASSF8, ESCO1, COPS8, LZIC, OGFOD1, TRMT1L, C4orf36, TLK2, MORC2, BOD1, METTL6, NDUFAF2, ZPR1, NUP35,
ANKRD28, CCDC59, PRKRA, EXOC5, MNAT1, TAF3, ALKBH8, POPDC1-AS1, ABCF2, SYNJ2BP, GID4, MTREX, PFDN4, AFG1L, TRAPPC2B, ZKSCAN8P1, OTUD6B, EIF2S1, CEP350, WDCP, C15orf61, RPP38, RPL26L1, FAM227B, PNPT1,
CEP57L1, RPS6KC1, ZNF501, TPRKB, PTCD2, ZNF829, ZNF146, ZNF527, SNUPN, FAM220A, SRFBP1, GIN1, ZNF507, UBFD1, ARL14EP, WBP4, MOCS3, MTPAP, HOXC10, ERCC8, BCCIP, ASNSD1, NTAQ1, ZNF568, NAA15,
OTUD4, HBS1L, C19orf44, ZC3HC1, AK6, HOXC8, TSLIG3A, HDIP1, MEMO1, SETD9, ZNF84, AARSD1, RRP15, CUL1, NOL10, CEP63, NKAPL, TTBK2, ST3GAL3, IPO5, NAA35, ZBTB38, ATAD1, METAP2, SLC35E4,
KIAA0586, TIGD7, ZNF644, TWNK, UBIAD1, PTPMT1, LIPT1, RXYLT1, HMGN3-AS1, CEP20, ZNF383, WDR3, ICE1, ZCCHC4, KTN1, MTERF3, TAPBP, THAP6, TRMT10A, MYNN, HARBI1, UQCC6, FAF1, USP14, TXNRD3,
FANCM, ZSCAN20, CMSS1, ZNF70, TRIM32, CDNF, RNF20, PRKAR2A, SFR1, TIPIN, KLHL20, EIF3J, POLR1G, DRG1, FAM222B, GTF2H1, BRF2, YAE1, METTL22, GEMIN5, ANKRD61, FAM161B, APOOL, SPRTN, TTC33,
PSMC3IP, PACRGL, TMEM38B, ATP23, TIMM50, PMS1, COPS3, PPP3CC, NDUFAF7, AIMP2, C18orf21, ORC3, TAF5, MCMDC2, BYSL, RAB30-DT, ELOC, GTPBP4, ANKAR, CCDC127, HAUS6, AGBL3, RNASEH1, IFT54, HOXC9,
ZNF17, EEF1AKMT1, FYTTD1, NIFK, URB2, SPIRE1, DPH3, CATSPER2P1, MRPL47, THAP5, KIAA1586, PET117, RIOK1, PITPNA-AS1, MTRF1L, LRIF1, ZNF677, LRP12, GCFC2, PSMD12, TATDN1, EIF2B3, ABRAXAS1, TBCCD1, TIMM23B,
PARS2, UTP11, TMEM202-AS1, URI1, IAH1, SATL1, NLN, NKAPD1, MAK16, FAM114A2, PYROXD1, ARRDC1, TANGO6, CCDC43, SPATA25, MRPS15, METTL15, GPATCH4, RBM27, RPAP3, CSPP1, IPO7, RPP30, CEP76, SDAD1
